G26915XM
Homo sapiens, Enrichr library GlyGen Glycosylated Proteins 2022

Set type: proteins carrying a glycan
Resource: https://www.glygen.org/

Genes (24):
- HPX (hemopexin)
- PLAT (plasminogen activator, tissue type)
- F2 (coagulation factor II, thrombin)
- GOLM2 (golgi membrane protein 2)
- ATRN (attractin)
- GOLM1 (golgi membrane protein 1)
- TF (transferrin)
- LGMN (legumain)
- MUC2 (mucin 2, oligomeric mucus/gel-forming)
- PTGDS (prostaglandin D2 synthase)
- AZGP1 (alpha-2-glycoprotein 1, zinc-binding)
- PIP (prolactin induced protein)
- GNS (glucosamine (N-acetyl)-6-sulfatase)
- POSTN (periostin)
- ASPN (asporin)
- IFI30 (IFI30 lysosomal thiol reductase)
- KLK3 (kallikrein related peptidase 3)
- WFDC2 (WAP four-disulfide core domain 2)
- GLG1 (golgi glycoprotein 1)
- SLC12A2 (solute carrier family 12 member 2)
- HP (haptoglobin)
- LOX (lysyl oxidase)
- CP (ceruloplasmin)
- BGN (biglycan)
